regulation of phosphorylation
Homo sapiens, Gene Ontology annotations

Any process that modulates the frequency, rate or extent of addition of phosphate groups into a molecule.

Identifier: GO:0042325
Parent terms: is a regulation of metabolic process
Regulates: regulates phosphorylation
Child terms with annotated genes: regulation of protein phosphorylation (368); negative regulation of phosphorylation (118); positive regulation of phosphorylation (240); regulation of kinase activity (243)
Aspect: biological process
Further genes annotated only to more specific terms: 406
Evidence codes: IMP mutant phenotype; NAS non-traceable author statement

Genes annotated directly (4):
- RAD17 (RAD17 checkpoint clamp loader component): involved in, IMP PMID:14657349
- MCM7 (minichromosome maintenance complex component 7): involved in, IMP PMID:15538388
- BARD1 (BRCA1 associated RING domain 1): involved in, IMP PMID:15782130
- SIRT2 (sirtuin 2): involved in, NAS PMID:12697818
